Reticulocytopenia
Homo sapiens, DisGeNET, all sources

UMLS: C0858867
Class: Finding

Score 0.1 to 0.3 (17):
FANCA, FANCC, FANCD2, FANCE, IFNG, PRF1, RPL15, RPL35A, RPS17, RPS19, RPS24, RPS26, TCN2, TERC, TERT, SBDS, STEAP3
